Organism: Candida albicans SC5314
Source: Candida Genome Database phenotype annotations

Genes whose perturbation gives this phenotype (2):
- FOX2 (bifunctional hydroxyacyl-CoA dehydrogenase/enoyl-CoA hydratase): null, homozygous diploid, classical genetics, severe decrease PMID:16963628
- ICL1 (isocitrate lyase 1): null, homozygous diploid, classical genetics, severe decrease PMID:16963628

Phenotype: utilization of carbon source: decreased (nonfermentable carbon sources)
Parent terms: is a utilization of carbon source: decreased
